microRNA set: cellular response to organic cyclic compound
Species: Homo sapiens
Database: miEAA, miRPathDB GO Biological process mature

microRNAs (66):
- hsa-let-7c-5p
- hsa-miR-1-3p
- hsa-miR-101-3p
- hsa-miR-1181
- hsa-miR-124-3p
- hsa-miR-125a-5p
- hsa-miR-125b-5p
- hsa-miR-126-3p
- hsa-miR-130a-3p
- hsa-miR-133a-3p
- hsa-miR-133b
- hsa-miR-135a-5p
- hsa-miR-138-5p
- hsa-miR-144-3p
- hsa-miR-145-5p
- hsa-miR-146a-5p
- hsa-miR-148a-3p
- hsa-miR-153-3p
- hsa-miR-155-5p
- hsa-miR-15b-5p
- hsa-miR-181a-5p
- hsa-miR-182-5p
- hsa-miR-18a-5p
- hsa-miR-196b-5p
- hsa-miR-19a-3p
- hsa-miR-200b-3p
- hsa-miR-200c-3p
- hsa-miR-203a-3p
- hsa-miR-206
- hsa-miR-21-5p
- hsa-miR-212-3p
- hsa-miR-214-3p
- hsa-miR-218-5p
- hsa-miR-22-3p
- hsa-miR-221-3p
- hsa-miR-222-3p
- hsa-miR-223-3p
- hsa-miR-25-3p
- hsa-miR-26a-5p
- hsa-miR-26b-5p
- hsa-miR-27a-3p
- hsa-miR-27a-5p
- hsa-miR-27b-3p
- hsa-miR-29a-3p
- hsa-miR-29b-3p
- hsa-miR-30a-5p
- hsa-miR-30c-5p
- hsa-miR-339-3p
- hsa-miR-33a-5p
- hsa-miR-33b-5p
- hsa-miR-34a-3p
- hsa-miR-34a-5p
- hsa-miR-378b
- hsa-miR-422a
- hsa-miR-4278
- hsa-miR-448
- hsa-miR-4691-5p
- hsa-miR-4750-3p
- hsa-miR-4799-5p
- hsa-miR-484
- hsa-miR-494-3p
- hsa-miR-548ac
- hsa-miR-574-3p
- hsa-miR-9-3p
- hsa-miR-9-5p
- hsa-miR-92a-3p
